GO term: intracellular water homeostasis
Species: Drosophila melanogaster
Database: Gene Ontology annotations
Description: A homeostatic process involved in the maintenance of a steady state level of water within a cell.
Identifier: GO:0009992
Synonyms: cellular water homeostasis
Parent terms: is a cell volume homeostasis; is a intracellular chemical homeostasis
Aspect: biological process
Evidence codes: IBA biological aspect of ancestor; IDA direct assay; IMP mutant phenotype

Genes annotated directly (4):
- AQP (aquaporin): involved in, IBA
- Best1 (Bestrophin 1): involved in, IDA PMID:23056495
- mir-bft (bereft): involved in, IMP PMID:28017617
- Nach (nach): involved in, IMP PMID:28017617
